Organism: Homo sapiens
Source: Enrichr library HMDB Metabolites
Set type: enzymes and proteins linked to a metabolite
Resource: http://www.hmdb.ca/downloads

Genes (12):
ABCC3, SLCO1A2, SLCO4A1, SLCO1B3, SLC10A2, FABP6, ALDH2, SLC27A5, SLCO1B1, BAAT, SLC10A1, ABCB11

Gene set: 3a,7a-Dihydroxycoprostanic acid (HMDB00359)
